Disease: Progressive symmetric erythrokeratodermia
Species: Homo sapiens
Database: Orphanet rare diseases and associated genes
Identifier: ORPHA:316
Parent terms: is a Autosomal dominant disease with diffuse palmoplantar keratoderma as a major feature; is a Erythrokeratoderma variabilis progressiva

Associated genes (4):
- KDSR (3-ketodihydrosphingosine reductase): disease-causing germline mutation(s) (loss of function), PMID:28575652
- KRT83 (keratin 83): disease-causing germline mutation(s) (loss of function), PMID:27965375
- LORICRIN (loricrin cornified envelope precursor protein): candidate gene tested, (not yet assessed)
- TRPM4 (transient receptor potential cation channel subfamily M member 4): disease-causing germline mutation(s) (gain of function), PMID:30528822
